# miRNA catabolic process (GO:0010587)

Organism: Drosophila melanogaster
Source: FlyEnrichr library GO Biological Process GeneRIF
Set type: genes linked to the term through PubMed papers that mention both

Genes (12):
- mir-964 (mir-964 stem loop)
- mir-7 (mir-7 stem loop)
- N (Notch)
- jhamt (juvenile hormone acid methyltransferase)
- mir-9a (mir-9a stem loop)
- mir-305 (mir-305 stem loop)
- mir-980 (mir-980 stem loop)
- Met (Methoprene-tolerant)
- mir-125 (mir-125 stem loop)
- Drs (Drosomycin)
- up (upheld)
- Rbfox1 (RNA-binding Fox protein 1)
